INDECAINIDE HYDROCHLORIDE
Homo sapiens, DGIdb

Targets (10):
- SCN10A (sodium voltage-gated channel alpha subunit 10): blocker; ChEMBL
- SCN11A (sodium voltage-gated channel alpha subunit 11): blocker; ChEMBL
- SCN1A (sodium voltage-gated channel alpha subunit 1): blocker; ChEMBL
- SCN2A (sodium voltage-gated channel alpha subunit 2): blocker; ChEMBL
- SCN3A (sodium voltage-gated channel alpha subunit 3): blocker; ChEMBL
- SCN4A (sodium voltage-gated channel alpha subunit 4): blocker; ChEMBL
- SCN5A (sodium voltage-gated channel alpha subunit 5): blocker; ChEMBL
- SCN7A (sodium voltage-gated channel alpha subunit 7): blocker; ChEMBL
- SCN8A (sodium voltage-gated channel alpha subunit 8): blocker; ChEMBL
- SCN9A (sodium voltage-gated channel alpha subunit 9): blocker; ChEMBL
